phosphoethanolamine N-methyltransferase activity
Caenorhabditis elegans, Gene Ontology annotations

Catalysis of the reaction: S-adenosyl-L-methionine + ethanolamine phosphate = S-adenosyl-L-homocysteine + N-methylethanolamine phosphate.

Identifier: GO:0000234
Parent terms: is a N-methyltransferase activity; is a S-adenosylmethionine-dependent methyltransferase activity
Aspect: molecular function
Evidence codes: IDA direct assay; IEA electronic annotation

Genes annotated directly (2):
- pmt-1 (Phosphoethanolamine N-methyltransferase 1): enables, IDA PMID:17313371; IEA
- pmt-2 (Phosphoethanolamine N-methyltransferase 2): enables, IEA
